# Timothy syndrome type 1

Organism: Homo sapiens
Source: GenCC gene-disease validity submissions

Genes (1):
- CACNA1C (calcium voltage-gated channel subunit alpha1 C): supportive (autosomal dominant, Orphanet) PMID:15454078

Identifier: MONDO:0035678
